Organism: Homo sapiens
Source: Harmonizome dataset DisGeNET Gene-Disease Associations
Set type: disease
Association: gene-disease associations curated from genetic association studies
Measurement: genetic association by data aggregation from genome-wide association and other genetic association studies

Genes (64):
ACR, ACTB, ADA, ADA2, ADAM10, ADGRG1, BCL6, BLACAT1, BRCA1, CD274, CDC20, CHMP3, CIP2A, CLDN18, COL11A1, CRTAC1, CSF2, CTLA4, CTNNB1, CX3CL1, ELF3, ENTPD5, ERAP2, ESRRA, F2,
FBXW7, GCA, HHLA2, HMGB1, HSPA14, HSPD1, IL1B, IL2, INPP4B, JAK1, KRAS, LAMP2, LEP, LEPR, LOC100288966, MACC1, MCAM, MEFV, MET, MMP8, MPO, MSN, MYC, NOTCH1, POTED,
PRMT2, PRPF8, PTEN, PTTG1, RAD52, RPS19, SF3B1, SLFN11, TERT, TNF, TP53, TREH, VEGFA, WASF1

Gene set: Polyarteritis Nodosa
Link: https://www.disgenet.org/browser/0/1/0/C0031036
